Organism: Homo sapiens
Source: CellMarker 2.0
Tissue: Colorectum
Condition: Colorectal Cancer

Marker genes (9):
- AIRE (autoimmune regulator): experiment (PMID 33868236)
- CTLA4 (cytotoxic T-lymphocyte associated protein 4): experiment (PMID 34553223)
- IL2RA (interleukin 2 receptor subunit alpha): reported as CD25; experiment (PMID 34017124)
- MAGEH1 (MAGE family member H1): experiment (PMID 34017124)
- CCR6 (C-C motif chemokine receptor 6): experiment (PMID 33868236)
- TNFRSF4 (TNF receptor superfamily member 4): reported as OX40; experiment (PMID 34017124)
- TIGIT (T cell immunoreceptor with Ig and ITIM domains): experiment (PMID 34017124)
- FOXP3 (forkhead box P3): experiment (PMID 34017124)
- IL7R (interleukin 7 receptor): experiment (PMID 33868236)

Cell type: Regulatory T(Treg) cell, Colorectum, Colorectal Cancer
Cell Ontology: CL:0000815
Papers: Immune overdrive signature in colorectal tumor subset predicts poor clinical outcome. The Journal of clinical investigation 2019 (PMID 31524634) | Single-Cell Sequencing Reveals the Transcriptome and TCR Characteristics of pTregs and in vitro Expanded iTregs. Frontiers in immunology 2021 (PMID 33868236) | Clonally expanded EOMES + Tr1-like cells in primary and metastatic tumors are associated with disease progression. Nature immunology 2021 (PMID 34017124) | Integrating single-cell datasets with ambiguous batch information by incorporating molecular network features. Briefings in bioinformatics 2021 (PMID 34553223)
